Organism: Arabidopsis thaliana
Source: Gene Ontology annotations
Aspect: biological process
Evidence codes: IBA biological aspect of ancestor; IEA electronic annotation

Genes annotated directly (2):
- EMB2813 (DNA primase, large subunit family): involved in, IEA; IBA
- POLA3 (DNA primase POLA3): involved in, IEA; IBA

GO term: DNA replication, synthesis of primer
The synthesis of a short nucleotide polymer using one strand of unwound DNA as a template. The product is usually a RNA molecule between 4-15 nucleotides long that provides a free 3'-OH that can be extended by DNA-directed DNA polymerases. In certain conditions, for example in response to DNA damage, some primases synthesize a DNA primer.
Identifier: GO:0006269
Parent terms: is a RNA biosynthetic process; part of DNA-templated DNA replication
